GO term: Notch receptor processing
Species: Danio rerio
Database: Gene Ontology annotations
Description: The series of successive proteolytic cleavages of the Notch protein, which result in an active form of the receptor.
Identifier: GO:0007220
Synonyms: N receptor processing
Parent terms: is a protein metabolic process
Child terms with annotated genes: Notch receptor processing, ligand-dependent (1)
Aspect: biological process
Evidence codes: IBA biological aspect of ancestor

Genes annotated directly (2):
- aph1b (aph-1B gamma-secretase subunit): involved in, IBA
- psenen (presenilin enhancer, gamma-secretase subunit): involved in, IBA

Further genes annotated to more specific terms (1):
- psen2 (presenilin 2)
